Gene set: excitatory synapse
Species: Homo sapiens
Database: Harmonizome dataset GO Cellular Component Annotations 2025
Description: A synapse in which an action potential in the presynaptic cell increases the probability of an action potential occurring in the postsynaptic cell. (Gene Ontology, GO_0060076)
Link: http://amigo.geneontology.org/amigo/term/GO:0060076
Set type: cellular component
Association: gene-cellular component associations from curated gene annotations
Measurement: association by literature curation

Genes (25):
- ADCY8 (adenylate cyclase 8)
- AKAP5 (A-kinase anchoring protein 5)
- ATP2B3 (ATPase plasma membrane Ca2+ transporting 3)
- BSN (bassoon presynaptic cytomatrix protein)
- ELFN1 (extracellular leucine rich repeat and fibronectin type III domain containing 1)
- FGFR2 (fibroblast growth factor receptor 2)
- GPRIN1 (G protein regulated inducer of neurite outgrowth 1)
- GRIA2 (glutamate ionotropic receptor AMPA type subunit 2)
- ITGA3 (integrin subunit alpha 3)
- LLGL1 (LLGL scribble cell polarity complex component 1)
- NETO1 (neuropilin and tolloid like 1)
- NLGN1 (neuroligin 1)
- NLGN3 (neuroligin 3)
- NLGN4X (neuroligin 4 X-linked)
- NLGN4Y (neuroligin 4 Y-linked)
- PALLD (palladin, cytoskeletal associated protein)
- SHANK1 (SH3 and multiple ankyrin repeat domains 1)
- SHISA6 (shisa family member 6)
- SHISA7 (shisa family member 7)
- SLC17A6 (solute carrier family 17 member 6)
- SLC17A7 (solute carrier family 17 member 7)
- SLC17A8 (solute carrier family 17 member 8)
- SRPX2 (sushi repeat containing protein X-linked 2)
- SYNDIG1 (synapse differentiation inducing 1)
- SYT12 (synaptotagmin 12)
